Organism: Homo sapiens
Source: Enrichr library Azimuth 2023
Set type: marker genes of a cell type
Resource: https://azimuth.hubmapconsortium.org/

Genes (9):
ARL17A, DCLRE1B, MSLN, NFATC2, NKAIN3, RP11-275N1.1, RP11-74M11.2, RSPO3, SNTG1

Set: Fetal Development-L2-Stomach-Mesothelial Cells
